Organism: Homo sapiens
Source: CellMarker 2.0
Tissue: Artery
Condition: normal

Marker genes (11):
- SEMA3G (semaphorin 3G): experiment (PMID 32971526, 34030460)
- HEY2 (hes related family bHLH transcription factor with YRPW motif 2): experiment (PMID 32384926)
- CLDN5 (claudin 5): review (PMID 34280556)
- LTBP4 (latent transforming growth factor beta binding protein 4): experiment (PMID 34030460)
- HEY1 (hes related family bHLH transcription factor with YRPW motif 1): experiment (PMID 34030460)
- BMX (BMX non-receptor tyrosine kinase): experiment (PMID 34030460)
- GJA5 (gap junction protein alpha 5): experiment (PMID 32971526, 34030460)
- SOX17 (SRY-box transcription factor 17): experiment (PMID 34030460)
- GJA4 (gap junction protein alpha 4): experiment (PMID 34030460)
- EFNB2 (ephrin B2): experiment (PMID 34030460)
- FBLN5 (fibulin 5): experiment (PMID 34030460)

Cell type: Endothelial cell, Artery
Cell Ontology: CL:0000115
Papers: N6-methyladenosine methyltransferase METTL3 affects the phenotype of cerebral arteriovenous malformation via modulating Notch signaling pathway. Journal of biomedical science 2020 (PMID 32384926) | Exploring the choroidal vascular labyrinth and its molecular and structural roles in health and disease. Progress in retinal and eye research 2021 (PMID 34280556) | Cells of the adult human heart. Nature 2020 (PMID 32971526) | Integrated Single-Cell Atlas of Endothelial Cells of the Human Lung. Circulation 2021 (PMID 34030460)
